# commissural neuron differentiation in spinal cord (GO:0021528)

Organism: Homo sapiens
Source: miEAA, GO Annotations indirect mature

microRNAs (78):
- hsa-miR-509-3-5p
- hsa-miR-20b-5p
- hsa-miR-373-3p
- hsa-miR-302e
- hsa-miR-4271
- hsa-miR-4757-5p
- hsa-miR-186-3p
- hsa-miR-140-3p
- hsa-miR-28-3p
- hsa-miR-520h
- hsa-miR-5589-5p
- hsa-miR-4260
- hsa-miR-450a-2-3p
- hsa-miR-17-5p
- hsa-miR-212-5p
- hsa-miR-6878-3p
- hsa-miR-526b-3p
- hsa-miR-302d-3p
- hsa-miR-20a-5p
- hsa-miR-520e-3p
- hsa-miR-106a-5p
- hsa-miR-1292-3p
- hsa-miR-302c-3p
- hsa-miR-4731-5p
- hsa-miR-4437
- hsa-miR-3620-5p
- hsa-miR-4714-3p
- hsa-miR-2681-3p
- hsa-miR-520g-3p
- hsa-miR-6774-5p
- hsa-miR-3139
- hsa-miR-6780b-5p
- hsa-miR-509-5p
- hsa-miR-4418
- hsa-miR-520d-3p
- hsa-miR-5196-5p
- hsa-miR-6857-5p
- hsa-miR-6744-3p
- hsa-miR-6763-5p
- hsa-miR-603
- hsa-miR-4537
- hsa-miR-4533
- hsa-miR-4674
- hsa-miR-520a-3p
- hsa-miR-6890-3p
- hsa-miR-6778-3p
- hsa-miR-372-3p
- hsa-miR-106b-5p
- hsa-miR-1587
- hsa-miR-4725-3p
- hsa-miR-2110
- hsa-miR-3150a-3p
- hsa-miR-4790-3p
- hsa-miR-28-5p
- hsa-let-7b-5p
- hsa-miR-6746-3p
- hsa-miR-520c-3p
- hsa-miR-6502-3p
- hsa-miR-6810-5p
- hsa-miR-1184
- hsa-miR-24-3p
- hsa-miR-635
- hsa-miR-6869-3p
- hsa-miR-512-3p
- hsa-miR-4747-5p
- hsa-miR-520b-3p
- hsa-miR-5572
- hsa-miR-93-5p
- hsa-miR-1304-3p
- hsa-miR-5690
- hsa-miR-302a-3p
- hsa-miR-302b-3p
- hsa-miR-519d-3p
- hsa-miR-150-5p
- hsa-miR-4284
- hsa-miR-708-5p
- hsa-miR-216b-3p
- hsa-miR-7156-3p
